fatty acid elongation, polyunsaturated fatty acid (GO:0034626)
Caenorhabditis elegans, WormEnrichr library GO Biological Process 2018

Set type: genes annotated to a Gene Ontology biological process

Genes (9):
elo-1, elo-2, elo-3, elo-4, elo-5, elo-6, elo-7, elo-8, elo-9
